nephropathy
Homo sapiens, Harmonizome dataset GeneRIF Biological Term Annotations

A disease affecting the kidneys (Experimental Factor Ontology, EFO_0003086)

Set type: biological term
Association: gene-biological term associations from literature-supported statements describing functions of genes
Measurement: association by literature curation

Genes (418):
ABCB1, ACACB, ACE, ACE2, ACSM3, ACTA1, ACTG2, ACTN4, ADAM10, ADAM17, ADAMTS13, ADD1, ADD2, ADIPOQ, ADIPOR1, ADM, ADRB1, AGER, AGT, AGTR1, AGTR2, AHSG, AIF1, AKR1B1, AKR1B10,
AMBP, ANKRD1, ANKS1B, APOA5, APOB, APOC3, APOE, APOH, APOL1, AQP2, AQP5, ATP6AP2, B2M, BDKRB2, BMP7, C1GALT1, C1GALT1C1, C3, C4A, C5, CALD1, CARD9, CASP12, CAT, CAV1,
CCKAR, CCL2, CCL5, CCN2, CCR5, CD14, CD2AP, CD4, CD40LG, CD74, CD80, CD86, CDH1, CDKN1A, CDKN2B, CELA1, CFH, CFHR5, CHRNA1, CMA1, CMIP, CNDP1, CNDP2, CNR1, CNSN,
COL3A1, COL4A1, COL4A2, COL4A3, COL4A4, COL4A5, CPB2, CRP, CST3, CX3CL1, CX3CR1, CXCL1, CXCL10, CXCL16, CXCL5, CXCL8, CXCL9, CXCR3, CYBA, CYBB, CYLD, CYP11B2, CYP3A5, DCN, DDN,
DDR1, DEFA1, DEFA3, DEFT1P2, DNASE1, EDN1, EGF, ELMO1, ENPP1, EPHX2, EPO, ERBB4, ERRFI1, EXT1, F2, F2RL1, F5, FABP1, FABP4, FCAR, FCGR2B, FCGR3B, FCRLB, FGA, FGF21,
FGF23, FLT1, FN1, FN3K, FOXO1, FOXP3, FRMD3, GAS6, GCM1, GFPT1, GHRL, GJA1, GLO1, GNB3, GPX1, GPX4, GREM1, GSK3A, GSTM1, GSTT1, HAVCR1, HBA1, HES1, HEXD, HFE,
HIF1A, HLA-A, HLA-DQA1, HLA-DRB1, HMGA2, HMOX1, HNF1A, HNF1B, HNF4A, HNRNPA2B1, HP, HPSE, HPX, HSD11B2, HSPA1A, HSPB1, HSPD1, HSPG2, IAPP, ICAM1, ICOS, IFNA1, IFNG, IFNGR1, IFNL3,
IGF1, IGF1R, IGF2, IGHA1, IGHMBP2, IL10, IL18, IL1A, IL1B, IL1R1, IL1RN, IL23R, IL2RA, IL33, IL4, IL5RA, IL6, IL6R, INS, IRS2, ITGAM, JAG1, JAK1, JAK2, JAK3,
JUN, KCNK5, KCNN4, KCNQ1, KHK, KIRREL1, KITLG, KL, KLF6, KLK1, KPNA1, KPNA4, L1CAM, LAMP3, LCAT, LCN2, LEP, LIPC, LMX1B, LPA, LPL, LRRC7, LTBP1, LTBR, MAPK14,
MARK2, MBL2, MCAM, MCF2L2, MDK, MEFV, MIF, MIR135A1, MIR135A2, MIR146A, MIR148B, MIR155, MIR192, MIR200C, MIR21, MIR223, MIR377, MME, MMP10, MMP2, MMP8, MMP9, MPO, MTHFR, MTHFS,
MTMR3, MTOR, MTR, MTRR, MYH9, NAMPT, NCALD, NES, NEUROD1, NFE2L2, NOD2, NOS1, NOS2, NOS3, NOTCH1, NOTCH3, NOX1, NOX3, NOX4, NPHS1, NPHS2, NPPA, NPPB, NPY, NRP1,
NRP2, NSA2, OLR1, P3H4, PAPPA, PARL, PDCD1, PDE5A, PDGFB, PDGFD, PECAM1, PGC, PIGR, PKLR, PLA2R1, PLAU, PLEKHH2, PODXL, PON1, PON2, POSTN, PPARG, PPARGC1A, PRKCA, PRKCB,
PROC, PRSS1, PRSS2, PSMD9, PTEN, PTER, PTGS2, PTHLH, PTPRO, PTX3, PVT1, RAP1B, RARA, RBP4, RELA, REN, RHOA, S100A4, S100A8, S100A9, SCAF4, SCGB1A1, SDC2, SDK1, SELE,
SELL, SELP, SERPINA1, SERPINB7, SERPINE1, SERPINF1, SGK1, SHBG, SIRT1, SLC12A1, SLC12A3, SLC22A1, SLC22A2, SLC22A3, SLC22A6, SLC2A1, SLC2A12, SLC5A2, SLC9C1, SMAD1, SMAD3, SMAD7, SNAI1, SOD1, SOD2,
SOX2, SP3, SPARC, SPINK1, SPON2, SPP1, ST6GAL1, ST6GALNAC2, STAT1, STAT3, STAT4, SUMO4, SYK, SYNPO, TCF7L2, TFRC, TGFB1, TGFBI, TGFBR1, TGFBR2, THBD, THBS1, THG1L, THSD7A, TIMP2,
TIMP3, TKT, TKTL1, TLR1, TLR10, TLR2, TLR4, TLR9, TNF, TNFRSF11B, TNFRSF25, TNFRSF6B, TNFRSF8, TNFSF10, TNFSF13B, TNR, TP53, TRA, TRDN, TRIB3, TRPC1, TRPV4, TSC22D1, TWIST1, UBD,
UCP1, UCP2, UCP3, UMOD, UNC13B, VAV3, VCAM1, VDR, VEGFA, VWCE, VWF, WT1, WTAP, XCL1, XIST, XPNPEP3, XYLT1, XYLT2
